Organism: Homo sapiens
Source: Harmonizome dataset CTD Gene-Chemical Interactions
Set type: chemical
Association: gene-chemical associations by manual literature curation
Measurement: association by literature curation

Genes (34):
- AHR (aryl hydrocarbon receptor)
- ARNT (aryl hydrocarbon receptor nuclear translocator)
- BAX (BCL2 associated X, apoptosis regulator)
- BCL2 (BCL2 apoptosis regulator)
- BID (BH3 interacting domain death agonist)
- BIRC2 (baculoviral IAP repeat containing 2)
- CASP3 (caspase 3)
- CASP8 (caspase 8)
- CASP9 (caspase 9)
- CAT (catalase)
- CDKN1A (cyclin dependent kinase inhibitor 1A)
- CLDN2 (claudin 2)
- CLDN3 (claudin 3)
- CLDN4 (claudin 4)
- CLDN5 (claudin 5)
- CYP1A1 (cytochrome P450 family 1 subfamily A member 1)
- CYP1B1 (cytochrome P450 family 1 subfamily B member 1)
- EGR1 (early growth response 1)
- GGT1 (gamma-glutamyltransferase 1)
- GSR (glutathione-disulfide reductase)
- GSTA3 (glutathione S-transferase alpha 3)
- GSTP1 (glutathione S-transferase pi 1)
- HAL (histidine ammonia-lyase)
- MAPK1 (mitogen-activated protein kinase 1)
- MAPK3 (mitogen-activated protein kinase 3)
- MAPK8 (mitogen-activated protein kinase 8)
- MAPK9 (mitogen-activated protein kinase 9)
- MMP2 (matrix metallopeptidase 2)
- MMP9 (matrix metallopeptidase 9)
- NQO1 (NAD(P)H quinone dehydrogenase 1)
- SNAI1 (snail family transcriptional repressor 1)
- TNF (tumor necrosis factor)
- TYR (tyrosinase)
- XIAP (X-linked inhibitor of apoptosis)

Gene set: sanguinarine
A benzophenanthridine alkaloid that has formula C20H14NO4. (Chemical Entities of Biological Interest Ontology, CHEBI_17183)
Link: http://ctdbase.org/detail.go?type=chem&acc=C005705
